Organism: Homo sapiens
Source: Enrichr library Rare Diseases GeneRIF ARCHS4 Predictions
Set type: genes associated with a disease
Resource: https://www.ncbi.nlm.nih.gov/gene/about-generif

Genes (200):
MYOD1, FAM114A1, CKAP4, CASP12, NDST1, FRMD6, H6PD, ADAMTS2, GAS6, CRLF1, PER1, PODN, MYL9, CCN1, CITED2, PARVA, EFNA1, NEK7, USP53, ZCCHC24, JPH2, ATP2B4, WNT2, CALU, SYDE1,
STC2, STARD13, SERPINE2, TNNI1, MYOF, CLMP, HSPB2-C11orf52, FBLN5, CEMIP, CALD1, TWIST2, LRP1, LOX, C1S, TIMP2, DDR2, SEMA3C, LAMB2, TRIM8, LOXL1, CCDC80, IGFBP6, ACKR3, COL16A1, COL5A2,
ITGBL1, DCN, CHRNG, COL15A1, MPRIP, EMP1, BOK, TAGLN, CD248, SH3PXD2A, EMILIN1, LAMC1, CHPF, RECK, ADAMTS1, SERPINH1, MRC2, GREM1, CYB5R3, FKBP9, CTHRC1, SSC5D, SORBS3, ADAMTSL1, COL3A1,
TRAM2, KANK2, HEG1, TNS2, CDH15, NNMT, LGALS1, MMP2, COL6A2, RHOB, MYH3, SOX7, CDH11, PLOD1, SCARA5, FBN1, COL1A1, RRAS, CAV3, FGFR4, SNX33, CAVIN1, EHD2, COL27A1, NIBAN2,
CD151, LMO7, ARHGAP29, SGCA, PRRX2, EVC, LAMB1, TNFRSF12A, TPM2, CHRND, MFAP5, RCN3, SERPINF1, LAMA2, COL6A1, NID1, PCOLCE, LMNA, LTBP2, FGFRL1, JCAD, VASN, MYH8, CREB3L1, ITPRIPL2,
C1R, PXDC1, FSTL1, RP11-958N24.1, COL12A1, THBS2, PSG5, THBS1, LOXL2, ADGRA2, FN1, HDLBP, PRRX1, VEGFC, IGFBP4, TNS1, PTGIS, PRND, LZTS2, TUBB6, FBLN2, RRBP1, BCL9L, SETD7, DVL1,
PDGFRB, CLIC4, SMTN, HSPB2, CDC42EP1, ELN, KIF1C, NFE2L1, RAB11FIP5, TSPAN9, ITGA7, FZD4, NFIC, MYL11, MYO1C, SLC12A4, COL1A2, HTRA1, RP4-593M8.1, MYMK, GPC1, MXRA5, FKBP10, LTBP3, EXT1,
MXRA7, SPARC, ADAM33, PI16, COPZ2, FOSB, RAPSN, SCARF2, FNDC3B, OAF, ISLR, LRP5, COL5A1, CRIM1, ADAMTS5, FAM180A, EFEMP2, HTRA3, MYADM, ARHGEF17, KLHL41, MXRA8, BMP1, LAMA4, AFAP1L1

Gene set: Rabson-Mendenhall syndrome
